# Autosomal dominant spastic paraplegia type 41

Organism: Homo sapiens
Source: Orphanet rare diseases and associated genes

A pure form of hereditary spastic paraplegia characterized by onset in adolescence or early adulthood of slowly progressive spastic paraplegia, proximal muscle weakness of the lower extremities and small hand muscles, hyperreflexia, spastic gait and mild urinary compromise.

Associated genes (1):
- SPG41 (spastic paraplegia 41 (autosomal dominant)): disease-causing germline mutation(s), PMID:18364116

Identifier: ORPHA:320355
Parent terms: is a Autosomal dominant pure spastic paraplegia
